Gene set: morphogenesis of embryonic epithelium (GO:0016331)
Species: Danio rerio
Database: FishEnrichr library GO Biological Process GeneRIF
Set type: genes linked to the term through PubMed papers that mention both

Genes (11):
pax7b, wwtr1, fras1, llgl2, yap1, sb:eu779, svep1, prkci, pax7a, efnb1, itga8
